Disease: primary autosomal recessive microcephaly 16
Species: Xenopus tropicalis
Database: Alliance of Genome Resources disease annotations
Description: A primary autosomal recessive microcephaly that has material basis in homozygous or compound heterozygous mutation in the ANKLE2 gene on chromosome 12q24.
Identifier: DOID:0070289
Synonyms: ANKLE2-RELATED CONDITION; MCPH16
Parent terms: is a autosomal recessive primary microcephaly
Evidence codes: IEA electronic annotation

Associated genes (1):
- ankle2 (ankyrin repeat and LEM domain containing 2): implicated via orthology, IEA based on ANKLE2 (Hsa), Ankle2 (Dme), ankle2 (Dre)
